Gene list: mast cell mediated immunity
Species: Homo sapiens
Database: Harmonizome dataset GO Biological Process Annotations 2025
Description: Any process involved in the carrying out of an immune response by a mast cell. (Gene Ontology, GO_0002448)
Link: http://amigo.geneontology.org/amigo/term/GO:0002448
Set type: biological process
Association: gene-biological process associations from curated gene annotations
Measurement: association by literature curation

Genes (12):
- CHGA (chromogranin A)
- CLSTN1 (calsyntenin 1)
- FCER1A (Fc epsilon receptor Ia)
- GPR15LG (G protein-coupled receptor 15 ligand)
- KIT (KIT proto-oncogene, receptor tyrosine kinase)
- MILR1 (mast cell immunoglobulin like receptor 1)
- MRGPRX2 (MAS related GPR family member X2)
- NR4A3 (nuclear receptor subfamily 4 group A member 3)
- PIK3CG (phosphatidylinositol-4,5-bisphosphate 3-kinase catalytic subunit gamma)
- S100A13 (S100 calcium binding protein A13)
- SERPINB9 (serpin family B member 9)
- UCMA (upper zone of growth plate and cartilage matrix associated)
